# SLC52A2

Organism: Homo sapiens
Source: miEAA, miRTarBase mature

microRNAs (4):
- hsa-miR-103a-3p
- hsa-miR-122-5p
- hsa-miR-24-3p
- hsa-miR-7-5p
